Organism: Homo sapiens
Source: Harmonizome dataset TargetScan Predicted Conserved microRNA Targets
Set type: microRNA
Association: target gene-microRNA associations predicted using conserved miRNA seed sequences
Measurement: association by computational motif search

Genes (373):
STX5, STARD10, PEX12, ETNK1, PPARGC1A, PARP11, VPS26A, SMG1, ZSWIM6, ZNF81, MID2, PHAF1, SOX5, EFNA1, MGST3, RMND5B, VTA1, DLK2, PAK1, YWHAB, PAX3, PGBDF, RC3H1, GGT7, MRPS27,
MCTP1, SSH3, ZBTB39, ASCC2, CHST4, HEPHL1, HSPBAP1, STMP1, MPZ, PLPPR2, ADIPOR2, CSNK2A1, RAB8B, ZBTB20, ARL2BP, UNC45A, TAOK1, RUFY1, MLLT3, CTDNEP1, NOX5, NYNRIN, RORC, YWHAG, NUCB1,
TDRKH, PRUNE1, SRGAP2, RBM4, ADCYAP1R1, SENP1, TMEM181, DCAF7, RGN, DNAJC5G, GSK3A, CES4A, ACSS2, WDR33, SH3TC2, SHISA5, MSI2, TTBK1, CHD3, CENPB, ATP1A2, GABRE, MBLAC2, PANK3, ZDHHC2,
PSMB11, UBTF, NKAIN4, KPRP, FOXL1, SDC3, OXSR1, TMEM9B, ZDHHC18, PDE10A, CCBE1, RAB11FIP5, PACS1, KRT17, ANKRD34A, RBPMS, LAMTOR1, MMP25, DAG1, CEACAM1, ATG9B, CHD9, POU6F1, PTEN, SPMIP4,
SSH2, SLC23A2, DUSP7, IGF2BP2, CBLL1, LRP4, TMEM151B, GAB2, RUSC2, ARHGAP44, NELFE, IGFBP3, ARHGEF15, ST3GAL1, B3GNT1, NBEA, MGAT5B, SLC30A3, SLC13A2, GJA5, EPS8L1, ITPRIP, MAPK8IP3, JUND, IRF1,
OGT, COPS7B, TAGLN, AMPD3, SH2D5, LRRC7, SLAMF6, PEAR1, ATP6V1C2, PAK4, SYT9, LRP8, ZFHX4, NMNAT2, JAM3, MAN1A1, PIF1, LYPD6, ALKBH1, ST14, PLCB3, RACGAP1, ERMAP, SYNGR1, MEF2D,
CD79A, DCTD, ARHGAP32, TGM2, SEMA4G, DPYSL3, ZDHHC5, PARP16, GPR3, CAMK2A, ARSA, SHISA9, C11orf68, YTHDC1, EEFSEC, CROT, SCRT1, GRIA3, NT5DC3, AFF1, DPCD, ATRNL1, PLXNA4, BAIAP2, PPP3R1,
EFHC1, PSMD8, SERTAD3, SYT11, SORBS1, DISP2, PPFIA4, ITIH3, DVL3, TRIM62, TMEM151A, ZNF710, CAMK2N2, ACTR1A, EFNB3, CLTCL1, TNPO2, SECISBP2, MDGA1, PFN2, FKBP4, HIF1AN, CEP85, ZNF831, APOA5,
SLC12A6, KIAA1549, KCNJ11, PTPRT, CXCR2, EFCC1, DHX33, SHISAL1, SIK3, CADM2, HTRA2, CD4, TECPR2, NOVA1, TCF7, CREB1, DDN, KDSR, PCNX1, KCNK10, UPF2, CNTD1, ATOH8, ACVRL1, NIPAL3,
SLC5A1, ZCCHC14, DIPK2B, THTPA, ISY1, GLS, ACTG1, MBD6, SMDT1, CCDC9B, MMP14, ABHD2, USP47, LZTS2, TPD52L2, SUFU, GBA2, SHMT2, PCNX3, WNT3A, CELF3, TEX261, CMTM4, TTYH2, ITGA3,
CRY2, FAM53C, CNOT12, KCNK3, PHF21A, FAM193B, UBE2I, OVCA2, GABRB3, SLC48A1, CELSR2, AKAP12, KLF6, CISH, AIFM2, ARHGAP35, PDPN, TNRC6B, NAPG, CHPF, CNTFR, NPAS3, CDK18, CNTNAP1, SZRD1,
UNC5B, CRTAP, MAP3K13, SLC38A1, PLCD3, NSUN5, CDKN1A, MARVELD1, ZFHX2, LZTS3, FAM13A, SV2A, BAZ2A, ONECUT2, ITGAL, OSBP, DCHS1, TSTD2, STRN4, RGS14, ARK2C, SRRM4, LCLAT1, SPRED2, ZFP91,
PPP1R9B, GPR153, ATXN7L3, RAD9A, PLEKHM3, FBXO45, FRMPD4, STMN4, C17orf75, PAPPA, TMEM120B, PLEKHA6, ATG13, EMX1, TMCO1, HIPK2, CUL3, LINC02898, GDF11, GRIN1, SLC41A1, CLCN5, TTC28, ABR, VPS36,
MED1, LRCH4, ZBTB41, KIAA1549L, PAX5, CYB561D1, GFRA1, SPNS2, SPEG, TMEM33, SZT2, SLC22A23, TNKS, DLGAP2, MIER2, PEX26, KLHDC10, FAM124A, TRPS1, DCTN5, METTL8, ITPRIPL2, TRIM66, FAM199X, SYT2,
PRICKLE2, RORA, HIC2, PPM1H, TUB, PHC3, THRB, TET3, BNC2, GINS4, AMER1, GPR173, ATRN, LYRM2, ZNF512B, WDTC1, PTGIS, MDM4, FZD4, ANKRD52, ATXN7L3B, KLF13, STN1

Gene list: hsa-miR-485-5p
Link: http://www.targetscan.org/cgi-bin/targetscan/vert_70/targetscan.cgi?mirg=hsa-miR-485-5p
